Organism: Homo sapiens
Source: KEA3, PhosphoNetworks.rawKSI library
Content: substrates found on protein microarrays (PhosphoNetworks)

Substrates (208):
ABI2 ACAP2 ARHGAP20 ARID3A ARMC6 ASAP2 ASAP3 ASCC1 AURKC BCL3 BFAR BUB3 C19orf25 C1orf94 CAMK2A CAMKK1 CBL CCM2 CDK2AP1 CHEK2 CHGB CHIC2 CKMT1B CRIP2 CRY1
CSAG2 CSDE1 CSNK1G2 CSRP1 CSRP3 CSTF2T CTTN CXXC1 DAZAP1 DDX25 DDX39A DDX50 DRAM1 E2F3 EIF4A3 EIF4B EIF4H ERCC6L ERF ETS1 ETV4 EXOSC3 EZH1 FEV FGR
FIP1L1 FOXN3 GPBP1L1 GRK5 H2BC15 HAGH HCLS1 HHAT HIRIP3 HNRNPH3 HNRNPK HOXC6 HSFX1 HSPA2 IL17B IRF3 KCNIP1 KCNIP2 KHDRBS2 KHNYN LAS1L LCORL LIG1 LRRFIP1 LYZ
MAGEA6 MAGEA9 MAGEB6 MAPK12 MATR3 MBNL3 MCM2 MCM5 MDFI MDM2 MDM4 MEOX1 MIS18BP1 MLX MTA1 MYOD1 NANOS1 NCAPG NCBP2 NDUFA13 NECAB1 NFATC3 NFATC4 NIPBL NOC2L
NOL7 NRIP2 NUCLEOLIN NUP107 NUP133 NUP35 ORC1 ORC4 OTUD7B PBX2 PDLIM5 PHB2 PHKG2 PIK3C3 PITX1 POLR1C POLR2D POP7 PPIE PPP1R13L PRDM1 PRDM10 PRIM2 PRKACA PRKAR1A
PRMT3 PSMA6 PSMC3 PSPC1 PTBP1 R3HDM2 RAB18 RABL3 RBM17 RCHY1 RET RGS14 RNF114 RPA2 RPS6KA2 RUVBL2 RXRG SAP30BP SARS1 SF3B1 SFMBT1 SHC3 SLC4A1AP SMAD3 SMAD4
SMUG1 SNAI1 SNF8 SNUPN SOX10 SOX30 SPAG7 SRA1 SRF SSBP3 SSBP4 SSX2 SSX3 SSX4 STAT6 STK16 STUB1 SUFU TAF6 TAGLN2 TBK1 TBX20 TDP2 TEAD3 TFDP1
THOC1 TIPIN TRIM26 TRIM28 TRIP10 TSC22D4 UBXN1 UPK3A VAMP3 VAMP4 VCF1 VHL WDR45B WWP1 XPA XPO1 XRCC4 ZBED1 ZBTB4 ZBTB44 ZCCHC8 ZDHHC11 ZHX1 ZIC4 ZMYM3
ZNF20 ZNF414 ZNF496 ZNF502 ZNF606 ZNF630 ZSCAN20 ZYX

Kinase: PRKY (protein kinase Y-linked (pseudogene))
